# Platelet hematocrit measurement

Organism: Homo sapiens
Source: Enrichr library DisGeNET
Set type: genes associated with a disease
Resource: https://www.disgenet.org

Genes (154):
DIP2B, ZFPM1, POLR2H, DACH1, MAU2, EPB41L5, CD33, RAD51B, TANGO2, FLACC1, APOBR, GYPA, PRTFDC1, USP15, CDKN2A, INSL6, ZFPM2, HGFAC, CTU2, PVT1, PNPLA3, CHEK2, GFI1B, STARD4-AS1, CD226,
EGF, MSI2, CARMIL1, BLTP3A, DENND2B, RHOF, GCSAML, SUGT1P3, CAPZB, EDNRA, GNA12, NRF1, MIR4435-2HG, LY75-CD302, KALRN, RUNX1, APOC3, AP1M2, LINC-PINT, ACVRL1, PTPRH, IGF2BP2, PDIA5, ITPK1, PRIM1,
BCL2L1, MYLK2, TMEM120B, MN1, PKN3, NUP160, NINJ2, LHFPL2, BCL2, ABCC4, ST7L, PNKD, RCL1, CABLES1, SENCR, MEF2C-AS1, RTEL1, GET1, SERINC1, JAK2, VSTM4, MEF2C, TPTE2P5, MAP1A, ZCWPW1,
MECOM, THPO, ARHGAP25, SAMD4A, NPAT, FLI1, LINC01478, PLCB1, PRDM16, HDAC9, ATXN2, PDE5A, USP30, PLCE1, CASC15, LTBR, HLA-B, IGF1R, RNF150, TNFRSF13B, CBL, CUX1, THADA, EHD3, STON2,
SMG6, PDYN-AS1, TIMD4, PLEKHA6, RTEL1-TNFRSF6B, BRAP, NAA25, MPHOSPH9, SLC45A4, ARHGEF3, ERG, NUDC, KCNQ1, RBPMS, LY75, RAB37, ARID5B, NAV3, ZBTB16, TSPOAP1-AS1, LINC01221, NDFIP1, TFR2, GET1-SH3BGR, H2AZ2,
GCKR, GGNBP1, HBS1L, CHRD, TRABD, ZCCHC24, CASS4, DGKD, FADS2, PAK2, HIC1, RIN3, RCOR1, TESK2, PLOD1, BAK1, HDAC7, SH2B3, FHIP1A, PLEK, HEMGN, KLHL29, MYO9B, SNX24, TNFRSF1A,
TERT, ZC3HC1, SIRPD, EXOC3L4
